Gene list: Neonatal Systemic lupus erythematosus
Species: Homo sapiens
Database: Enrichr library DisGeNET
Set type: genes associated with a disease
Resource: https://www.disgenet.org

Genes (20):
- TSBP1 (testis expressed basic protein 1)
- PNO1 (partner of NOB1 homolog)
- SPTAN1 (spectrin alpha, non-erythrocytic 1)
- RO60 (Ro60, Y RNA binding protein)
- TNF (tumor necrosis factor)
- HLA-DQB1 (major histocompatibility complex, class II, DQ beta 1)
- HTR4 (5-hydroxytryptamine receptor 4)
- CALR (calreticulin)
- RAB11FIP5 (RAB11 family interacting protein 5)
- HLA-DQA1 (major histocompatibility complex, class II, DQ alpha 1)
- IRF5 (interferon regulatory factor 5)
- RBMS3 (RNA binding motif single stranded interacting protein 3)
- TRIM21 (tripartite motif containing 21)
- SSB (small RNA binding exonuclease protection factor La)
- SNRNP70 (small nuclear ribonucleoprotein U1 subunit 70)
- SRRM2 (serine/arginine repetitive matrix 2)
- PHGDH (phosphoglycerate dehydrogenase)
- PTBP1 (polypyrimidine tract binding protein 1)
- MAK16 (MAK16 homolog)
- HLA-DPB1 (major histocompatibility complex, class II, DP beta 1)
